Joubert syndrome 15
Caenorhabditis elegans, Alliance of Genome Resources disease annotations

A Joubert syndrome characterized by ataxia, hypotonia, delayed psychomotor development, and variable mental retardation that has material basis in homozygous mutation in the CEP41 gene on chromosome 7q32.

Identifier: DOID:0110984
Synonyms: JBTS15
Parent terms: is a Joubert syndrome; is a digenic disease; is a intellectual disability
Evidence codes: IEA electronic annotation

Associated genes (1):
- ceph-41 (Rhodanese domain-containing protein): implicated via orthology, IEA based on CEP41 (Hsa)
